Organism: Homo sapiens
Source: Enrichr
Each entry lists genes associated with a disease.

## 17-beta hydroxysteroid dehydrogenase 3 deficiency
Genes: POMC, SRD5A2, HSD17B2, HSD17B3, CYP19A1

## 2-methylbutyryl-CoA dehydrogenase deficiency
Genes: C5, C6, ACADSB, INA, MCC, C2, C3

## 3-Hydroxyisobutyric aciduria
Genes: GRHPR, C6, ALDH6A1, HIBADH, ACADVL, TERT, AGXT2, CD68

## 6 alpha mercaptopurine sensitivity
Genes: TG, TPMT, UGT1A1, RAC1, TNF, HLA-B, NUDT15

## 6-pyruvoyl-tetrahydropterin synthase deficiency
Genes: QDPR, SPR, PAH, MAK, PRL, PTS

## 8p23.1 duplication syndrome
Genes: PTER, SP2, TNKS, MRO, MBP, GATA4, SOX7, XKR6

## Abdominal cystic lymphangioma
Genes: NMS, BAD, MSN, TNF, CD34

## Ablepharon macrostomia syndrome
Genes: GRIP1, FRAS1, TWIST2, TWIST1, FREM2

## Absence of gluteal muscle
Genes: GRIA2, FES, GAN, STAT6, ANG, DMD, NODAL

## Achard syndrome
Genes: SLC12A3, WNK1, TTPA, TNF, KIF20B, INS

## Acheiropody
Genes: SHH, KARS1, RAC1, LMBR1, TBX5, TBX3

## Acquired agranulocytosis
Genes: KL, CSF3R, BOLL, KIT, MIA, HLA-B, HLA-DRB1

## Acrofacial dysostosis Rodriguez type
Genes: SF3B4, DLX5, DLX6, SOX9, SOX6

## Acrogeria Gottron type
Genes: LMNA, SCD, COL3A1, MAL, ZMPSTE24

## Acromesomelic dysplasia Maroteaux type
Genes: NPPC, NPS, NPR1, NPR2, CNP, NPR3, STAR, SAG

## Acroosteolysis dominant type
Genes: LMNA, PDGFRB, NOTCH2, IL6, STAT3, TNFSF11

## Adducted thumb and clubfoot syndrome
Genes: DGCR2, CCS, DSE, PALM, CHST14, NCAM2, SCARF2, FBN1

## Aerobic actinomyces infection
Genes: CAST, KIT, PIP, HBD, DEFB4A

## Ahumada Del Castillo syndrome
Genes: POMC, POU1F1, PIP, AGA, CYP3A4, ITCH, MEN1, LAT

## Amyloidosis familial visceral
Genes: TTR, RELA, FAP, REN, B2M, ITCH

## Amyloidosis nodular localized cutaneous
Genes: CD5, CD4, CD38, ITCH, C3

## Anemia sideroblastic and spinocerebellar ataxia
Genes: ABCB7, PGAM4, TET2, ATP7A, JAK2

## Aneurysm intracranial berry 2
Genes: COIL, BAD, A2M, FGF2, FRY, C2

## Angioma hereditary neurocutaneous
Genes: RASA1, PIK3CA, TEK, NF1, PTEN, TSC2, TSC1, PKD2

## Angiomyomatous Hamartoma
Genes: CTSK, AMH, NODAL, CD34, CD44

## Ankyloblepharon filiforme adnatum cleft palate
Genes: BCR, RIPK4, CHUK, IRF6, TP63

## Aorta-pulmonary artery fistula
Genes: NMS, PENK, SRI, PTEN, ADRB1, AVP, MSC

## Arts syndrome
Genes: PNP, VIT, PRPS1, HPRT1, ADA

## Atrial septal defect sinus venosus
Genes: CHIA, BAD, PAH, SRI, PVR, NODAL

## Atrophoderma of Pierini and Pasini
Genes: APP, UBC, IAPP, ANG, AGER, CFP, C3

## BOD syndrome
Genes: BCL2L11, DAPK2, CDKN1A, BAX, MSH2

## Balantidiasis
Genes: DDT, MSN, KY, LAT, C3

## Balo disease
Genes: CRP, GCA, MARS1, ASL, GFAP, HIF1A, AQP4

## Bamforth syndrome
Genes: TGFB3, TG, TPO, FOXE1, HP, MSX1, TTF2

## Barakat syndrome
Genes: ABR, DGCR2, STS, WT1, GAN, GATA3, INS, AHSA1

## Bazex-Dupre-Christol syndrome
Genes: SHH, PALM, SUFU, PTCH1, ANG, PTEN, KY, GLI1

## Benign multicystic peritoneal mesothelioma
Genes: BAP1, CDKN2A, CEACAM5, SRI, ASL, MTOR, NODAL

## Benign rolandic epilepsy (BRE)
Genes: C5, C6, BABAM2, BAD, SRM, C3, HLA-DQA1

## T cell immunodeficiency primary
Genes: LCK, CD4, MAGT1, TAOK2, IL21R, DOCK8, CD247

## Biermer disease
Genes: GCA, BAD, TNF, CSK, GFAP, ABO, CD68


Collection: Rare Diseases AutoRIF Gene Lists
